Set: hsa-miR-424
Species: Homo sapiens
Database: Harmonizome dataset TargetScan Predicted Conserved microRNA Targets
Description: microRNA 424. microRNAs (miRNAs) are short (20-24 nt) non-coding RNAs that are involved in post-transcriptional regulation of gene expression in multicellular organisms by affecting both the stability and translation of mRNAs. miRNAs are transcribed by RNA polymerase II as part of capped and polyadenylated primary transcripts (pri-miRNAs) that can be either protein-coding or non-coding. The primary transcript is cleaved by the Drosha ribonuclease III enzyme to produce an approximately 70-nt stem-loop precursor miRNA (pre-miRNA), which is further cleaved by the cytoplasmic Dicer ribonuclease to generate the mature miRNA and antisense miRNA star (miRNA*) products. The mature miRNA is incorporated into a RNA-induced silencing complex (RISC), which recognizes target mRNAs through imperfect base pairing with the miRNA and most commonly results in translational inhibition or destabilization of the target mRNA. The RefSeq represents the predicted microRNA stem-loop. [provided by RefSeq, Sep 2009] (NCBI Entrez Gene Database, 494336)
Link: http://www.targetscan.org/cgi-bin/targetscan/vert_70/targetscan.cgi?mirg=hsa-miR-424
Set type: microRNA
Association: target gene-microRNA associations predicted using conserved miRNA seed sequences
Measurement: association by computational motif search

Genes (1261):
CD28, AQP11, EPHA7, KDSR, FZD10, CBX2, YRDC, POLR3F, GLT1D1, KIF21A, PRDM4, SMAD7, ASH1L, PIP4P2, GALNT13, UBR3, FGF2, EMC4, TENM2, STK33, TMC7, KIF23, ZBTB34, CCNE1, RPS6KA6,
PLAG1, EIF4G2, RBM6, SIRT4, SLC20A2, RSPO3, PEX13, TMEM100, WNT3A, ATXN7L2, SYDE2, N4BP1, USP25, BTAF1, RS1, DMTF1, CFAP45, SLC11A2, PTH, SYT10, LSM11, ZMYM2, RIC1, MGAT4A, MOB4,
SEL1L3, CDCA4, CAPZA2, HELZ, HSPE1-MOB4, ZNF622, DCLK1, ARHGAP20, DYNC1LI2, TMEM74B, RASGEF1B, OMG, LAMP2, KCNK10, NLRX1, VEGFA, KLHDC8B, CDK17, NAPG, ZNF691, SMURF1, C1orf21, C12orf76, SLC2A14, ATXN2,
SLC35G1, SON, WIPI2, RBM12, SIX6, LINC01565, TNFSF13B, CDC37L1, PHKA1, NHLRC2, DESI1, OSCP1, CHEK1, MED26, SLC2A3, UBE4B, CLDN12, CD2AP, FUBP1, SIPA1L2, LRRK1, KCNN4, SALL1, PSMD7, RREB1,
P3H2, XPO7, CACUL1, NISCH, KATNAL1, PPP1R11, AKT3, RUNDC3B, TRIM35, RAB9B, GLS2, SEPTIN2, YTHDC1, MBNL2, WEE1, ST8SIA3, SGK1, PLEKHA5, STYX, ZNF449, SYT4, ATP7A, RIMKLB, SKIL, ETFRF1,
CBX4, DCAF8, UBQLNL, ZNRF2, RECK, TBPL1, PISD, STOX2, HTR4, COL12A1, EYA1, MYLK, MAP2K1, CLCN4, ZBTB39, IRAK2, ALOX12, TLE4, TVP23C, VPS33B, MYB, KIF5A, ANO3, PRRC2C, CPEB3,
GPR63, MKNK1, ISLR, ARPP19, RARB, SLC13A3, ZHX3, GHR, CDC42SE2, NOS1, PIK3R1, SETD3, ACTR2, PLSCR4, YOD1, DYRK1B, PTPRR, MEOX2, SNRK, SRPRA, WBP11, KIF5C, NEBL, PHF19, MYO5A,
CPEB2, COBLL1, WNT4, FERMT2, WNK3, ARL3, LRP2, RSBN1, B4GALT1, AKAP11, FGF18, SOBP, SETD1B, ODAPH, FAM81A, ELMOD1, SLC39A10, FBXW7, PCDH9, PLPP1, RAF1, BTRC, MTMR3, GSTCD, SPAG7,
SOCS6, MIGA1, MINDY2, FBXO21, NDP, DDX3Y, USP42, CNNM2, CC2D1B, PRKAR2A, TMEM255A, SYT3, TRABD2B, USP15, YWHAH, SLC4A4, LRP6, C2orf42, CYP26B1, HSPG2, STK38L, SYPL1, ALAD, IHH, TARBP2,
PAQR3, MYRIP, CDK5R1, PLXNA4, PCGF5, TRAM1, EML6, GFAP, ATXN7L1, E2F7, RBBP6, GOLGA1, ESRP2, PPM1A, PDIK1L, DDX3X, LARGE2, COL24A1, HSPA4L, TSPYL2, FAM91A1, RBM24, IL15, FASN, TM7SF3,
PWWP2B, SPTBN2, PAG1, PTPN3, FNIP2, PDCD11, PIP4P1, PAFAH1B2, DNAJB4, SESN1, MAFK, TCAIM, SPEN, ESPN, SCOC, IKBKB, RAB9A, RNF217, LURAP1, ATP13A3, TBP, FNTA, CUL2, GAREM1, MOB3B,
SEMA3A, TRIP11, USP3, DCTN5, DENND4A, PLRG1, ZNF362, SLC7A2, IPO7, CBFA2T3, EIF3A, CASK, ZC2HC1A, GRM7, PFKFB4, BDNF, ELK4, ARPP21, ADAMTSL3, HECTD4, ASNSD1, MYT1L, STXBP3, PLEKHA1, HOXA10,
ARL2, RNF125, SALL4, TFAP2D, LRIG1, STRADB, SNX16, FAT4, LATS2, HMGA1, VPS4A, E2F3, LRP1B, CCNT2, SLC9A8, RBMS1, TBC1D9, PDCD6IP, DPY19L4, PPP6C, USP19, SNCG, PCDH17, ZNRF3, BFAR,
MIPOL1, CASR, HIGD1A, SCN8A, SYNDIG1, RNF138, GCC2, ETNK1, KALRN, AKAP12, ZCCHC3, PTPRD, VEGFD, AGK, COP1, SLC12A2, SERBP1, KL, TSPAN5, NOTCH2, PABIR2, SMIM13, AEBP2, SKI, AMOTL1,
SWAP70, PAPPA, NSG1, MAP3K21, CRIM1, CYLD, RAP2C, PPIL4, NYNRIN, PNPLA6, CEP85L, GRAMD2B, PANK1, PTCH1, UBE2J1, AMER1, TUBA1A, SEH1L, GNA12, BAG5, LRIG2, OTOGL, SUCO, SH3GL2, FNDC3B,
GNAI3, SVEP1, ZSWIM3, SLC9A6, PPM1D, YAP1, PHACTR2, NAPEPLD, JARID2, TMEM33, HAPSTR1, BPIFA1, SPTLC1, AXIN2, UBE2Q1, WWC1, TLK1, ATG14, ZBTB46, SOX6, RAD23B, HOXC8, COG5, C1QL3, UNC5B,
RELN, COPS2, CSRNP1, PCMT1, GOLT1B, SYS1, CDC27, EGLN1, DCAF10, RASSF8, CHD6, HEPHL1, LITAF, PNISR, RIPOR2, ZBTB44, BTLA, SEMA6D, RNF213, TGFBR3, RCOR3, TAB3, UBN2, FKBP1A, ACOX1,
PHC3, HTR2A, ZNF654, EVI5, RPS6KA3, VAMP1, SLC30A4, ENAH, CHORDC1, CERT1, GPATCH8, SEMA3D, GABARAPL1, SLC41A2, KDR, CARM1, KRTAP11-1, PDK4, MYLK4, GPN1, SSR1, EPB41L4B, KPNA3, KCTD1, KCTD8,
GALNT7, CLCN5, PLPP3, ANKRD34C, PPFIA2, LMTK1, SIDT2, PCDHAC2, PCDHAC1, CHIC1, PTHLH, PCDHA10, PCDHA11, PCDHA12, PCDHA13, GRB10, STARD13, AGPAT3, FGF7, SINHCAF, IRS1, CHAC1, BCL7A, TTL, RNF41,
ADAMTS5, PCDHA2, PCDHA3, PCDHA1, PCDHA6, PCDHA7, PCDHA4, PCDHA5, PCDHA8, PCDHA9, ANKIB1, MON1B, CCND1, ACSL4, CAPN6, EIF4B, ITGA2, WWP1, ENTPD7, AP2A1, G0S2, ACVR2B, CDC23, DYRK2, EN2,
PYM1, NAA15, GLUD1, TNRC6B, FLT3, EIF2B5, ZDHHC14, TVP23B, EXOC3L2, ASPNAT, AHCYL2, CCDC178, ADGRL2, PABIR1, LRRC15, CMC4, SCAF11, ZNF367, LRRFIP2, GORASP2, SCAI, PRPS2, G2E3, CD163, MN1,
SPOCK3, MBD1, HCN1, TRAK1, VTI1A, LRRN3, DLL1, TMCC1, KPNA4, ZKSCAN1, KANK1, ARMCX2, GATAD2B, KCNK15, FGF9, DCP1A, HAS2, IRS2, DCUN1D4, MARCHF5, ZBTB43, MNT, MOCS1, TRANK1, TMEM41B,
SLC1A2, CNIH3, STX17, IGF2R, PDK3, DENND2C, FCHSD2, YWHAQ, SIAH1, PCBP4, VPS26C, RFLNB, UBE4A, ARHGEF9, DZIP1, CHD2, PAX7, SUZ12, ZCCHC2, EDA, KCNAB1, RAB3D, SOS2, MAP3K20, ABL2,
ANKRD13B, DSEL, SYTL2, CDC14B, SELENOI, CDC42, ABCF1, CCDC88C, CHP1, ZC3H6, TAF7L, CNTNAP1, UBL3, FZD6, CMPK1, PURA, GALNT1, EYA4, PLA2G15, FAM110C, CD69, WSB1, ATP1B4, HECTD1, LMAN2L,
NUP50, ZBTB9, KBTBD2, DCAF5, ESRP1, RORA, NBR1, SMURF2, ZNF518B, SEMA5B, VAMP8, PID1, TRIM36, MYBL1, IDH3A, CSDE1, PRSS12, CREBZF, ATP2B3, UNC80, AMOT, BMPR1A, SMAD5, KIAA1549, AGO4,
AK4, SLC25A22, NRG1, ZBTB41, RTN4, BACE1, NXPE3, CCDC126, ADORA2A, SH2D2A, SCN4B, GGA3, GTF2H5, FCHSD1, CRKL, IST1, ITGA10, ZNF423, SNX33, MAP3K13, NUP210, ARHGAP42, COPS7B, TASP1, FOXO1,
PRKG1, TLCD2, IL10RA, SYNRG, M6PR, ESRRA, ATG9A, PLAGL1, RTL3, PTPRM, FAM133B, RNF183, ZFHX4, RIF1, CHD7, SFXN1, UNC13A, BORCS6, GAN, CD164, NXPH1, WDR82, CHRNE, ZMAT3, SYNJ1,
ARL5B, WASL, RAB11FIP2, ARHGAP5, ANLN, MTFR1L, PPM1H, RAD9A, SAMD4A, UBXN10, FAM135A, WAPL, PIP4K2C, SLC24A1, NFRKB, DENND6A, DRP2, C1orf226, PDIA6, LCA5, EDAR, PI4K2B, SRPK1, SUMO3, PHIP,
PAM, TTC14, RICTOR, TLL1, RNF111, SLITRK6, SLC35B2, PNRC2, NCOR2, ISOC1, ATF7IP2, PRR11, SHROOM3, TRIM37, PDPR, MAP4, NAA25, OCRL, CCDC28A, SORT1, POP4, CAMSAP1, ZNF275, WNT7A, RAB40B,
CDC25A, HMBOX1, RASSF5, TACC1, VAMP7, FSD1, LCORL, MAMSTR, THUMPD1, TPPP3, TEX19, MYADM, CTNNBIP1, C8orf58, JPH1, IPPK, TCF3, PLXNA2, GLCE, SLC25A43, KATNB1, FOSL1, CDC42EP2, DCAF7, C11orf68,
TMEM154, IRF2BP1, ZNF532, ANGEL1, CDC25B, SETD6, STK38, MARCHF4, MAPRE1, HOXC11, PLCD1, DRD1, GRK2, PBX3, CSMD1, TAF15, TGIF2, FBXO17, PCM1, SHOC2, SMYD4, BAG4, TMEM121B, SNX13, PARD6B,
FGFR1, MLH3, PHLPP2, HNRNPA2B1, PRPF38A, SRP72, OTUD4, POM121, ADGRA2, RASL12, PIEZO1, KRTAP4-4, GABPA, PPT2, ANKRD34A, LAMC1, QKI, FHIP2A, PEX5, HOXA3, LHFPL4, ADNP2, PMM1, TMEM87B, DNAJA2,
CNOT6L, DLL4, SFXN3, FYRD1, DIXDC1, POM121C, PPP2R5C, STX1A, KCNQ5, CXCL10, FRYL, AGAP3, INSR, PDCD4, TBC1D2B, HMGA2, SPRYD3, HNRNPA1, MSL1, EZH1, ZBTB33, ADAMTS1, RAB43, CLDN2, DNAL1,
EIF4E, CSRNP2, BCL2L2, NRARP, TBC1D20, SLC24A3, NR2C2, SOX5, CAMKV, SMPD1, RBM20, ZDHHC22, ABTB2, COPS7A, RUNX1T1, ACVR2A, TIMM10B, GPAT4, BSDC1, SLC43A1, PARM1, PLXNB1, ARHGAP35, PRKAB2, NF1,
CCN4, ESRRG, KCNC4, PPP2R1A, RANBP3, LAMTOR3, BHLHE41, LY6E, ACSL1, CLUH, TMEM250, OTX1, ENTREP3, RASSF2, SNX1, DOLPP1, NFE2L1, PUF60, AMMECR1, FAM219A, RIC8A, CNKSR2, IRF2BPL, KIF1B, CX3CL1,
SLC6A4, TMEM135, TXNIP, AP1S3, USP31, ELMO2, TMEM245, C5orf63, SMAP2, ZC3H11A, MTMR4, CDV3, HDGF, PIK3C2A, SLC5A3, XPR1, EXOC5, ZNF697, LIPE, POU2F1, NCKIPSD, EPHA1, SCN3A, NKD1, MYO1C,
RNF43, TRIM66, MIB1, ZYX, ASB7, KBTBD4, WDR47, MAP3K4, CCNYL1, ABCG4, IRF4, RHOBTB2, HTRA2, FGF1, SMYD5, FAM199X, DDX54, REXO1, C2orf72, CAB39, ARMH3, MMD, BPTF, RPRD2, ADAMTS18,
TNFAIP1, DCUN1D5, TMEM248, CCNJL, CRTC3, ARHGDIA, STXBP5, NFATC3, AHNAK2, DENND1B, PDAP1, EMX1, NOL4L, CPD, KIF1C, SPSB4, HPCAL4, ARFGAP2, STXBP1, MAPK1IP1L, KIF3B, SUPT16H, PAFAH1B1, VPS37C, PPP6R2,
TMEM87A, GPR153, ASPH, PODXL, CAPRIN1, FRY, CCND2, DLST, ZNF831, ZFHX3, PHF20, SLC4A7, SLC4A8, STIM1, DIAPH1, CDCA7L, IPO9, EGLN2, CTDSPL, AMIGO3, SFTPB, SLC39A9, CARD10, ZNF436, VAT1,
FBXO27, CCND3, KLC2, HPSE2, MIDEAS, ERLIN2, TSC22D3, KSR1, ATP2B2, ALX4, PIM1, BTG2, ANKS1A, NLGN1, LMOD1, DNAJC16, TFCP2L1, ARHGAP32, MAK, GPR88, HOXC13, TFAP4, ADGRL1, CALU, MAP7,
FBXL20, SOWAHC, BAIAP2, BCR, ISY1-RAB43, LCOR, ELL, RAB4B, CLOCK, ABI2, IGF1, EXTL3, UBFD1, FZD4, RAB8B, PURB, PLEKHH1, WNT5B, SOS1, USP14, SPRED1, GATAD2A, PHLDA3, TOMM20, MMP24,
SYDE1, KHNYN, TXLNG, HR, SIDT1, MAP1A, RAPGEF2, DMTN, GIT1, NCS1, IL2RB, SNTB2, CNN1, APLN, BAZ2A, SEPTIN11, IGF1R, NECTIN1, NAV1, FKBP5, RELT, OGT, MED1, U2SURP, CCDC85C,
KMT2C, NUAK1, PTPRJ, CYB561A3, RBMS3, USP2, EPB41L1, NRP2, TXN2, GRIN1, KCNJ11, CDK12, BACH2, UQCC1, ZNF609, CNIH2, RNF144B, TMEM178B, ACTR1A, TYRO3, DEF8, ELL2, MAP3K9, ETV1, LUZP1,
RAPGEFL1, CACNB1, WDTC1, VMA21, PRKCD, CRACR2B, RUBCN, SMAD3, VAPB, RETREG2, SCMH1, WSCD1, CREBRF, PPIH, NFS1, MINK1, SLC22A17, BCL9L, FBXO10, TEAD1, LIMS1, PPP1R3F, CREB5, PPFIA3, ATXN7L3,
ERG28, PAK2, TFEC, TRIP10, RAPGEF1, LDOC1, TBL1XR1, PIM3, PTCH2, HIPK2, DHDDS, A1CF, CTIF, HMGXB4, UBAP1, ADGRB1, CDS2, PPM1E, USP12, ARL10, TNFSF9, SIX4, PAK5, SHROOM4, PELI2,
PEDS1-UBE2V1, EFNB2, SENP5, UBE2V1, GIGYF1, RNF24, FOXK1, SLC35A4, FBXO33, GABRE, XPO4, SH3BGRL2, CEP68, ATP6V1B2, UNG, PI4KB, KY, AFF4, IP6K1, RIMS3, GRK3, LIN28A, ATG13, GSE1, RGMA,
CALM1, FADS6, CHD9, DICER1, SBNO1, PKDCC, CRAMP1, SESTD1, UHMK1, FURIN, AREL1, SLC36A1, INSYN2A, ZER1, KLHL18, PSKH1, DHTKD1, LYPLA2, NPAS3, PGM2L1, TRAF3, PSME3, TMEM170B, GNA13, ATXN1L,
STRN, STRBP, ZFAND5, CHD5, GTPBP1, LRRC58, SPRY4, TAOK1, SLC7A1, CBX5, NUFIP2, BICDL1, ACACA, KLHL15, GPC6, OSTM1, ANKRD33B, SESN2, KMT2A, CASZ1, FHDC1, IL36RN, PRELP, RAB11FIP5, NUCB1,
CASKIN1, VAV2, CLSPN, KCNE4, DEDD, TSPAN9, AGO1, UTP25, ERC2, NMNAT2, TRIM2, CEP350, CCDC6, KPNA1, TFDP2, CLEC16A, PRTG, CACNA1E, PTGR3, TNPO1, ZC3H12B, FOXP2, FRS2, TRAF6, PAX2,
NFIC, BCL2, ZNF652, KRAS, ZNF629, LDLRAD4, CTDSP2, AGFG2, KCNJ2, YIPF6, ILDR2, ARHGAP26, NECTIN2, MLLT6, SPRY3, NEURL1B, CLASP1, AMMECR1L, ANKRD40, SUSD6, DLGAP2, TET3, KMT2D, PHF21A, EIF5A2,
HTR2C, ATXN7L3B, RLIM, ONECUT2, NDOR1, LPP, TSC1, SGCD, MRAS, FIGNL2, CDK6
